Organism: Mus musculus
Source: Gene Ontology annotations
Aspect: biological process
Evidence codes: ISO sequence orthology

Genes annotated directly (1):
- Cyp1a1 (cytochrome P450, family 1, subfamily a, polypeptide 1): involved in, ISO

GO term: dibenzo-p-dioxin catabolic process
The chemical reactions and pathways resulting in the breakdown of dibenzo-p-dioxin, a substance composed of two benzene rings linked by two ether bonds.
Identifier: GO:0019341
Synonyms: dibenzo-p-dioxin breakdown; dibenzo-p-dioxin catabolism; dibenzo-p-dioxin degradation
Parent terms: is a dibenzo-p-dioxin metabolic process; is a xenobiotic catabolic process; is a small molecule catabolic process
